Organism: Mus musculus
Source: miEAA, miRBase Seed family mature

microRNAs (1):
mmu-miR-468-5p

microRNA set: ACUGAUG
